Gene list: H3K27ac_ES-E14_mm9_1 (part 3 of 3)
Species: Mus musculus (genes given as human orthologs)
Database: Harmonizome dataset ENCODE Histone Modification Site Profiles
Set type: histone modification site profile
Association: gene-histone modification site profile associations by modification of histone near gene in cell line
Measurement: histone DNA-binding by ChIP-seq

Genes, continued:
BCCIP, ZNF292, HOMER3, CIAO1, RALA, ABL2, ZNF467, SUPT5H, ACSL3, SNORD52, OSCP1, RO60, TRAPPC13, NFKBIA, PLPP3, PRKCG, ABCD3, TOMM20, MEMO1, NCBP3, KANSL1L, LMNB2, LARP4B, POC1A, LENG8,
MAPK6, VPS35, EIF4E2, CNPY3, VEGFC, RPL4, TGFB1I1, ABRACL, N4BP2L2, ACYP1, FAN1, USP4, PGM2L1, MBOAT2, CEP70, PTTG1IP, NSL1, RPRD2, LSM1, KLHL23, SIAE, ANP32B, SAMD4B, RNF125, MAP4K3,
EIF3L, PHOSPHO2, SH3KBP1, RRP8, DMC1, TBC1D22B, CDK7, SRPK1, CDC42BPB, ATP5PD, TRMT2B, KLHL27, COPS5, RBM14, APOBEC3B, CEP55, ZBTB8A, CCDC32, DNAH6, PDPN, ZCCHC17, HP1BP3, MARK4, PACRGL, TYW1,
KLHDC7A, FAM131A, FAM76A, CNIH4, EXTL2, SIRT1, ABCF3, BLTP3B, LATS1, CHP1, RNF14, CCP110, AAGAB, RPL7, SRD5A1, LHFPL7, FBXO47, UBALD1, UMPS, TCL1A, SUMO1, BYSL, PIAS1, TNFSF13, MRPL21,
MRPS5, INPPL1, SEC14L1, PABPN1, RAB2B, RPL8, SLMAP, BICRAL, PIK3R3, CARF, RBBP7, PRR13, HUS1, SPTSSA, MMADHC, SIRT4, SETD5, UBA3, CENPS, TRIM71, RAD54L, SETD1A, RPL7A, SMS, PLP2,
ATG2A, CYP51A1, CNOT6, SINHCAF, DHCR24, NT5DC1, SLC12A4, PSMA5, PAIP1, KLK11, TRIR, NTN1, ZNF669, HNRNPF, TMEM50A, LMO4, DOLK, KAT7, TRAPPC12, CSNK1D, KLF11, SRSF3, USP21, RIMOC1, TNFRSF12A,
SPRING1, UNC13D, ZNF235, ATP1B1, B3GNT2, TMEM80, SLC7A9, GGNBP1, TMEM248, TEAD4, H2BC14, MPEG1, ADPGK, NCAPG2, PHF1, CPSF1, UQCRB, CCNE2, ZDHHC5, MOB3C, SNORD2, LPAR5, C16orf86, SORL1, TMPO,
RNF135, PPP2R5E, MYD88, KMT5B, EI24, MRPL13, NCOR1, UBE2S, NSUN3, DCP1B, SCAF4, NHLRC2, CDYL2, SGMS1, ANAPC10, PDCL3, MRPL41, AGPAT5, GRK4, GOLPH3, GPC4, PRC1, SNORD93, OSGEP, XPO5,
NTAQ1, HDAC5, NR6A1, TDP1, SPIN1, KIF4A, DIDO1, FANCG, TNIP1, ERCC6L, MFSD11, AARS1, KATNA1, ARAP2, MRPS7, PRMT5, SARS2, STPG1, KREMEN1, USP24, CENPW, DDX39A, VPS4A, DCAF15, GLRX3,
SNORD104, PCGF1, RABEP1, CUBN, MINDY1, TM7SF2, EPM2AIP1, CNRIP1, KCTD12, CRCP, EPRS1, TRA2A, ETF1, CENATAC, H2BC7, KATNAL1, TAB3, PPOX, SREBF2, ARHGEF10L, PDK4, SLC27A1, MCTS2, VARS1, GRWD1,
TPK1, GORASP2, RCOR3, PITPNB, MRPL27, OPA3, PIGL, MBTD1, SNORA52, ZSWIM4, SRA1, LY6E, WDR73, TMEM218, FBXW10, ZBED4, DNAJB12, IRF9, FADS1, DNM3OS, CPNE1, MIR191, ZNF672, KCNH8, CARNMT1,
CHRNA9, AATF, LIF, KIF2A, TWF1, GFPT2, PPIE, WDR41, TLK1, NAAA, HNRNPLL, LRRC40, MGRN1, ART1, WTIP, GSS, KIN, MIR367, ENOX2, BOD1L1, FITM2, HSPB1, KLF5, TMT1A, STON1,
SETX, FDXR, ENKUR, AGBL5, DESI1, JMJD8, TMEM268, ARL5B, TCEA1, RIMKLB, C12orf60, RALGAPB, KDM6A, ROCK1, ARFRP1, ARMCX1, LRFN1, CAMK2D, TIMM17A, TLE3, SOCS1, BTK, ATXN2, PCYOX1L, HADHB,
SACK1E, ZNF208, AP5B1, PLEKHH1, ZBTB11, PLEKHF2, TCEAL9, CD160, C14orf93, METTL17, NUP50, SDCBP, MATR3, PRCP, ACADL, LRRC27, ATOSB, CRELD1, SEC23IP, CCDC14, DNAAF6, FAM167B, ZPBP2, CIITA, AKT1S1,
TBK1, C1orf35, TOMM70, ATP5MK, USP33, UCK2, PDF, FBXL6, CENPT, MMP14, LRCH1, TRIM41, CTDNEP1, NDUFB5, MIR130A, PDZD4, DDX3Y, RPUSD4, APMAP, TMEM186, SPATS2L, VCF1, PAGR1, ECI2, PTCD3,
CCNE1, C3orf62, FBXO7, TCTA, B4GALT5, SON, AGTPBP1, MEAF6, PRR14, ISCA2, PPA1, PMAIP1, TRIT1, TMBIM6, ZNF146, HEMK2, ADCK2, RNF17, MANF, ARPC1B, KLHL42, TMEM165, SNRPB, CD59, SLC35A4,
UBE2E3, ZNRF1, PDLIM1, NPC1, STIL, BEND4, ZC3H15, RMND1, BTF3, RPS4Y2, ZNF839, RBPMS, LUC7L, PGAM1, INTS2, PEX16, MME, BLTP2, AFDN, CD99L2, KLF3, DDB2, FNBP1L, UBE2F, HEATR3,
EPS15L1, USF2, SIGMAR1, TEPSIN, SENP1, POLG, C1QBP, MRPS18B, ARFGAP1, CTCF, PPM1L, MORC3, SP4, ADAM19, ANKRD11, WASHC1, ARL6IP4, GAK, ATP5PB, POLI, PIAS2, SPATA1, DPY19L3, TMEM170A, MID1IP1,
GPRASP3, SNIP1, GBP4, SHC1, SPR, DRG1, RPL6, CCDC191, SLC25A22, ACTL9, FAM43A, ARPC2, GTF2A1, PTPN2, SUSD6, METTL23, FAM174C, CMTR1, PRKAA1, COPA, TFPT, PALM, IDH3G, POMT1, NUCLEOLIN,
WAC, SBNO1, NCBP1, SPATS1, MAST2, MAP1LC3A, TBCE, C11orf24, SYN1, GRK2, SCD, GSKIP, RGS22, CYB5D1, GLG1, BAMBI, PACS2, SEC31A, DAPK3, MS4A13, KIFC1, FBXO25, SMYD5, H4C8, KLF7,
POLR2D, C20orf96, MARS1, PPP1R14B, ANKRD28, QTRT2, RAPGEF6, YARS1, CDC123, INHBC, FASN, BRD10, TERF1, MED26, ASF1A, ST6GALNAC2, ZNF35, DSG2, ZCCHC7, B4GALT6, VMA22, ZDHHC12, RNASE4, RNF2, THAP11,
TRIB3, FAM234A, CROCC, CNEP1R1, TSN, SERBP1, UBE2B, SLC2A8, ARC, RRP7A, GLS2, FRMD6, DNAJB4, TYW5, NPM1, NVL, QRICH1, GLT8D1, TIMMDC1, PTPN11, GTF3C1, IRGM, UCKL1, RAD1, DDX39B,
RUVBL2, NCF1, PLIN2, SLC38A7, MFAP1, MAFG, MYEF2, SF3B3, TEX30, MB21D2, TTF1, JADE2, ARIH2, SRSF4, HAS3, BORCS7, ITFG2, CCT6A, RPP21, CABP1, LSM7, EEF1B2, ZNF32, WDR18, CCDC28A,
RPS14, WWC1, DGLUCY, ID4, SNORA24, PNPT1, RBL1, SPTA1, C8orf58, PDZD8, ILKAP, C11orf68, HNRNPAB, LSM2, FKBP15, C17orf67, RELCH, LEFTY1, AP3D1, MAPK14, ASXL1, PTPN1, ZCWPW1, SPIRE1, LNPEP,
IRF3, PHKB, TAF1D, DENND6B, CATSPER4, FAM219B, TTPA, DCAF1, TMEM14A, ZNF410, GLS, CCNY, RPS6KA5, SMAD2, PPP1R9A, PTPN23, RSBN1L, HOOK1, PSMD5, ACSL4, MAP3K4, FAM156A, KCTD6, BLVRB, TAF8,
EIF5B, AHNAK, RAP2A, ADAM17, NEXMIF, ZMYM1, BCAR1, CZIB, ZNF462, GCLM, RAB5A, BCL3, ELF3, PPP1R16A, INPP5E, MIDN, LPAR2, AURKAIP1, SNORD37, PTCH2, DIP2C, CLDN20, PIM1, EIF2B5, KIF7,
ATP10D, KRAS, SMAP1, BRPF3, ABCD4, ARF1, KXD1, STK38L, TPP2, TMX2, NELFA, B3GALNT2, TMA7, PRPS1, NPHP3, RBKS, ZNF704, NOP58, SNORD15B, TRIM36, VPS18, TP53INP1, MRTO4, ISCA1, SCAF8,
CEP20, SSH1, ARF4, LMAN2L, CISD1, BCKDHA, ZNF318, CSNK1E, RNASEH2A, DNLZ, SRSF7, ODF2L, DOCK1, RPL36AL, HSPA5, RAD9B, FEN1, CCSAP, SNX13, USP28, ZSWIM6, DHRS13, PLRG1, MYC, ZNF609,
MIR22HG, KIAA0825, FARP2, SNTA1, SPCS1, CASP9, SSBP4, ZFP64, SNRNP70, GGA2, TRMU, EEF2KMT, SNORD4A, ROMO1, ITPA, CBX6, PHF14, TIPIN, NSRP1, CCDC62, SNORA64, PVR, SLC25A13, RARA, SAP30BP,
KLHL11, DDX5, TREX1, SARAF, RTEL1, TSPAN5, ALDH16A1, SLC25A38, CDC45, LSG1, AGAP1, TMEM260, GEMIN2, WDR27, SKAP2, SCAMP4, TCAIM, OTX2, KIRREL2, PRTG, NRDC, SBK1, AMDHD1, ANXA2, CBLL1,
ETFBKMT, YWHAE, C1D, TIMM23, RAB6A, UBALD2, STMN1, FBXL13, H2BC11, HUNK, MRGBP, GPALPP1, ESS2, EXOSC5, LRRC28, H4C14, FCHO2, PGAM5, DAPP1, ENC1, FOXM1, VEZT, PARN, LAPTM4A, STEEP1,
PPP1R18, ENOPH1, PPM1J, CRYZ, ST8SIA1, COX5A, H3C7, PSMD3, CLPP, ZFYVE1, MPG, UBXN7, TREML2, MINPP1, MTFR2, WDR36, DHX57, BAG1, TXNL1, GTPBP4, UBR4, SLC4A1AP, ADCK5, MRPS14, RNH1,
CLIP1, RAI1, MPZ, SDE2, SLC16A3, ALG5, FXN, LIAS, SLC3A2, FBXL20, ARF3, CNOT4, PSAP, ZNF91, CWC22, YWHAG, SRSF9, BCDIN3D, PKNOX1, PLXNA1, METTL13, AAK1, RPAP2, WFDC2, NDUFAF3,
ATP6V0E1, GBA2, SNORA31, MYO1B, TRAF1, NEIL1, CDC42, C8orf33, RHEBL1, SNORD35B, ATXN2L, H4C16, SAP30, CEP57L1, CDKL3, EIF2B2, CAB39L, DGKE, TFAP4, ENY2, CCDC150, CBLN3, MCM9, DCUN1D5, LZIC,
TOX3, PIGQ, RAE1, SYF2, ATP9A, CCDC88C, MIR2861, AHCTF1, EGLN2, ENKD1, CUEDC2, USP13, LAS1L, UTY, LNX1, RASA1, CENPE, ERGIC1, TYMS, RPL22, TRIM66, MNMIP1, XKR6, HIGD2A, PPP1R12C,
SDHAF2, NR2C2, NUP210, SYPL1, DCBLD1, MRPL23, FGFBP1, PLCG2, SPN, LRRC8D, PAF1, PNKD, NDEL1, ARHGEF1, CTDSPL2, MAGED2, IRF2BPL, CEP112, THOC5, NTPCR, MTFR1L, KLHL7, DENND4C, RDX, CLEC12A,
SMARCE1, MIR92A1, UQCC3, FXR2, MBD2, MPHOSPH10, POLD1, MCM10, PFDN6, PSMD7, ZNF416, GRPEL2, RCOR1, NUP107, SIK2, EBAG9, AP1S2, PLEKHA1, PGAP6, MROH8, DENND4B, SPAG5, GRTP1, TTC13, NUP35,
POLA2, WBP11, SUV39H1, SGPL1, PSMD14, ABHD11, ICAM4, POLR2B, MAP3K10, SLC35E2A, NCAPD2, RETSAT, GPN2, WIPF2, HEXIM2, ACCS, DUSP10, EPM2A, HSF1, NOPCHAP1, GEMIN7, RPF2, MYNN, PIGF, MAT2A,
TEAD2, HYAL2, MMP11, SSR3, NACA, RACK1, CDK9, COX7A2L, KRIT1, USP12, RBSN, NT5DC3, CAMLG, CSRP2, PANK4, NUP155, NKAPD1, ABTB1, PFKM, RBP1, SSBP3, MICB, NAA25, FAM149B1, PAK1IP1,
LRATD2, APRT, ACTR1B, TMEM43, FDPS, STAG1, NHLRC3, ZBTB24, ETV4, PCOLCE2, CTR9, PIP4P2, CLCN2, ACADS, ATG4D, POLR2L, MYOT, IPMK, ETFB, UQCRC2, ENSA, TMEM64, PIGC, CCDC77, PPM1G,
HEATR5B, MTBP, MELK, GTPBP2, ZNF281, PRR3, GTF2IRD1, TTPAL, DIXDC1, LPCAT1, N4BP2, MIR135B, MRPL24, C22orf23, DOT1L, TENT4B, LIPT2, CDK2, SNX2, H2AC6, POLR2C, DENND1A, RSBN1, DPH3, MAN1B1,
CCDC157, IMMT, CD55, HAUS4, C2orf76, ZNF267, MDM2, U2AF1L4, PRPF18, BCAR3, TCF25, SRM, BTBD8, ZNF628, LPAR4, SCAF1, RANBP17, ATG9A, RTRAF, SPDL1, RAP2B, FANCM, C1orf216, MAP2K1, HES1,
CSRNP1, OGT, MAK, GON7, SIX5, BBIP1, PLEKHA7, SMIM20, RHOC, PMVK, ZRANB3, RARS2, TSPAN9, PRKAG1, ERH, ADGRL1, NXF1, ITGB1BP1, IGF2BP1, TONSL, CDC7, SLC46A1, ATPAF2, FBXL9P, TMEM229A,
REXO4, TAX1BP3, API5, APOO, SNORA7A, INTU, PMM1, UQCC6, FBXL17, DCPH1, ZNRF2, TSC22D2, GPR19, POLR3D, TKFC, RBM3, RRP1B, ABCB10, CDK1, MIR130B, ARL14EPL, CETN2, CYC1, H3C11, WDR5B,
DPM3, KCTD15, TCIRG1, CHEK2, WEE1, ANAPC15, IGFBP2, UBC, PPP1R8, PEX13, KMT2E, SNX16, LETM2, CACTIN, GLDC, ODR4, RPGR, NCKAP5L, DENND10, SLF2, DDX6, ABCF2, GNG2, GPX4, RTCA,
YWHAH, VBP1, LAMB1, HSF2, RAD54L2, SGO1, UBA2, ZNF341, TRIM7, ATP5MC3, DEAF1, CCDC47, PARL, IDUA, SLC5A3, MPHOSPH9, TRIM27, URGCP, NPAT, VMA21, MUC5B, PRSS22, AKAP8, ZNF770, FMC1,
FLNA, THBS3, IL17B, TIMM8A, CHN1, ACBD5, PRDX2, PRUNE1, ZBTB44, HMGN2, DCAF8, TOPBP1, NTAN1, PHB1, ITCH, APOH, SLC11A2, CCDC66, MAPK4, EPCAM, SERTAD4, PRPF3, CLDN11, NDUFB6, MAD2L1,
RETREG3, LGR4, C9orf40, EEF2, DCTN2, NOP14, MCM7, PIAS3, TOMM7, NANOS1, MORF4L1, METAP2, TTL, SLC15A1, PAPOLA, UBL5, SMG6, PIGT, SSRP1, NOL10, EPS15, PLCXD1, STOML1, SF3A2, TAF11,
TMEM223, KANSL1, SMARCAL1, AQP3, UQCRQ, SLC25A4, ZFP41, USP47, U2AF2, C5orf34, ACVR1, AGPAT1, VPS28, PSMA3, UEVLD, FSBP, RIC1, PNMA2, ZNF768, CHTOP, DPM1, BIRC5, C18orf32, TRA2B, ZNF496,
UXT, SLC6A6, RP2, GNPTG, BNC2, MRPL12, PIP5K1A, UBL4A, UBOX5, KIFC3, LPCAT3, PFDN2, IFI30, THRA, CLN5, NF2, GEMIN4, DYRK2, PCM1, XPOT, CHST10, SLC39A9, MAPK1IP1L, SPSB2, FRS3,
MRPL15, APBB3, EHBP1, APBA3, TRNAU1AP, ELP3, FAM199X, NBN, MTF1, SHARPIN, FAM120C, NSUN5, ZDHHC13, CAPZA2, GAS5, PSMC6, ITSN1, GHR, ARRB2, MAPK7, GSTT2, RPS6KA1, H1-4, ZNF583, CHCHD10,
CAB39, ZIC5, FBXL15, SMARCA1, UQCRC1, SSR1, PRKX, LMNB1, H2AC25, SYNJ2BP, MCM6, TMEFF1, TMED1, ATF1, HSP90AB1, PLOD2, FANCF, MPLKIP, BAHCC1, SMC3, GCSH, KLHL13, BNIP1, TARBP2, SLC16A13,
ESRP1, ADGRG5, ELAVL2, PEX6, CHERP, SLC6A9, DNMT1, JAM2, IDH1, SF3B1, DRC9, GNL3L, NDUFB11, ZNF629, GLI3, PGS1, CCNT2, SAR1A, HDLBP, CNN3, DEDD, VPS45, MAP4K5, VSIG10, TYRO3,
OTUD1, ASB3, PARP16, RHOT1, CENPP, RBCK1, RREB1, KLHL26, CBX2, GLMP, STIM2, BCAM, JAK3, ATG4B, PITHD1, P4HA1, AP1S1, PPP1R7, NAA35, SLC35A2, TXNRD3, PLK1, GTSF1L, PEX11B, SNORD73B,
ABI2, SNORD69, PIGW, CRYBG2, LACTB2, ATP5PO, DUSP3, FGF17, MRPL54, ADAT3, RHOU, TRIM59, PSPH, SELENOH, RIMS2, POLE4, ARID1B, ATAD1, CYP20A1, XPO4, UBB, MIR26B, ZNF182, METTL9, PTP4A2,
TBL2, ARMC7, AUP1, CMSS1, RBM7, PARG, FAM204A, NFKBID, MAGEH1, HERC2, GDF3, CLIC4, SMARCAD1, DNAJC4, CLASP1, NAPEPLD, ATF6, DDX31, CCNF, ATRAID, ANKRD40, WASF1, SSBP2, MAP4K1, ARL3,
SCMH1, CENPL, HIRIP3, RACGAP1, MKRN2, MPHOSPH6, GTSE1, RBM5, EIF3J, TTLL5, SEC16A, MNS1, RAD51, SPRYD3, CCND3, CCDC6, PCMTD2, TSHZ1, LOC730159, PHB2, EAF1, TMEM256, PDIA3, KSR2, ETV6,
BEX1, STX3, ATF6B, SUZ12, NFE2L2, PPP2R5B, SNX11, ARL2, CAMKMT, RPS16, RAD52, RB1, SPTAN1, TMEM235, CCNA2, NSMAF, VTA1, ABO, ARL13B, DDX24, ORC4, MRM1, RANBP3, GOSR1, FAM53A,
TAPBPL, LIN7C, SMO, SLC27A3, RAB4A, BTG3, FZD10, DERA, TXNDC12, APC, CDAN1, HMGB3, MIR760, CTDP1, RIGI, RRM2B, CAPN7, TGOLN2, PELI1, TRAF3IP2, ZBTB49, DCAF5, KCTD20, CKB, SNORA2C,
HOOK2, RFX2, WDR5, CUL2, SRRM1, BAX, MYCN, ZNF780B, SEC61G, GCC1, TMEM40, GNB1, CPSF4, RPUSD1, ETFDH, BPNT1, RTN4, TATDN2, TTC5, JPT1, MORN1, ZNF213, SUB1, ADAM23, PUF60,
ZBTB25, COX8A, SNORD49B, H2BC8, SEC13, C17orf58, TSACC, CEP41, EPOP, CMIP, MYO6, MLLT11, GSG1, EAF2, UGP2, CHTF8, NAB2, SEC61A2, RPS11, TERF2IP, CCDC127, RAF1, GORAB, TBCEL, CHCHD3,
PEX12, GZF1, PGRMC1, VKORC1, TGFBRAP1, ADIPOR2, RAD23B, KAT8, ISLR2, PFKL, ZBTB26, GATB, GJB4, EBNA1BP2, SMAD6, CAPZA1, GSTM1, ITPRIPL1, TLCD2, VPREB1, LMBR1, AKT2, UBQLN2, SEC63, FOXK1,
PSMA8, TMEM234, TEP1, GTF2B, CLSTN1, DEF6, LENEP, INTS9, C5orf52, ORC2, CHD6, SAMTOR, ECHDC1, CXXC5, ABHD16A, MTPN, MEG3, NUDT3, NFX1, SAP130, HAUS3, SPTLC2, AMMECR1L, METTL16, FKBP2,
GABRR1, FARSA, YBX1, ZSWIM7, TUT7, SNORD34, ST3GAL3, HMGN1, AKAP9, FNBP1, PLA1A, OGG1, ANTKMT, NFKB2, EIF2S3, STX11, RPAIN, HOMER1, VPS26B, RNF185, SORBS1, TMEM51, CCM2, INTS14, PUM3,
HVCN1, SPMAP1, RPS17, UBIAD1, CCNI, ANKRD45, PTPMT1, PDCD2L, NLRC4, HNRNPD, IP6K1, ARRDC3, WDR91, ZNF676, BCL7C, ARID4A, LOC102723903, MRI1, LMBR1L, UBN2, SLC9A8, DAND5, C19orf47, TMED7, CBFB,
GTF2H1, ACTL6A, RIOK2, FLII, CASP6, CPLANE1, HDAC6, RAI14, MBD5, SUV39H2, NUDCD2, PPP1R2, ZNF207, MTA1, RANBP9, KPNA4, MAN2C1, IDH2, SEMA3B, GFM1, BIRC6, MADCAM1, JMJD7, NAA15, IKZF4,
POLR3E, MIR99B, SRF, SHLD1, PRDM15, POFUT1, LAMP2, MIR425, GOLM1, RBX1, SGF29, GRIP1, FBLN1, HNRNPK, RAB34, FTSJ3, NIPSNAP2, COMTD1, TMEM35B, HMGA1, ACAP2, ECE2, YIPF6, CCNK, TST,
H2BC17, ATF7IP, KBTBD3, NDUFA11, DLG5, OTUD5, PTBP2, PLSCR3, TCP11L1, CDV3, TAGLN2, RABEP2, ALKBH8, PDHB, DNAI7, WWTR1, BBC3, MAU2, FEM1A, ZNF512B, DENND1B, OGDHL, EIF1, KDM1A, SIRAL2,
TOPORS, CCDC18, AEN, GLRX2, TMEM198B, SPC25, DCTN1, XRCC1, SF3B4, C12orf57, MKI67, SYDE2, POLD2, SLBP, TFCP2, SQLE, CENPQ, BPNT2, ALKBH2, WWOX, NDUFV1, COXFA4L2, BST2, BPHL, SIVA1,
TNS3, PIERCE1, SF3B6, DUSP4, UBLCP1, VEZF1, DAZAP2, RNLS, ZNF598, TAOK2, GJC1, MIB2, PIP4K2A, MAFK, KLHL12, ZNF445, PEX7, CHCHD2, NCAPG, RERG, SNORA68, ZBTB1, SLC38A1, H2BC4, TDRD12,
VAMP8, NCOA1, PHF21A, CDK2AP2, NT5C, GIT2, POMT2, MRPL4, SCD5, UBE3A, SLC7A6OS, GBX2, KMT2B, FAM13C, ZFP36L2, RNASEK, SNORA17A, MDFIC, NRSN2, TRIP12, RSPH4A, SYNGR1, ARHGAP19, EMC1, FRRS1,
INTS10, WDFY1, NDUFS4, UBE2W, RNF149, TICAM1, IPO8, KLK13, MTX1, YWHAB, TRUB2, SERP1, SNORD1B, GFER, AIMP1, CD68, EPHX2, LAMA5, CDCA5, SLC30A6, GAS2L3, ZNF212, CREB3L3, INTS6, PLIN3,
RPS6KB1, SRGAP3, E2F6, ANKHD1, LRRC8A, ZNF444, MTRF1L, DYRK3, BIRC3, ZDHHC6, SLC31A2, ZNF565, PSD2, INAFM1, UNC50, ZNF148, MIR148A, DYNC1LI1, ATF5, ACTB, SLC30A7, TFRC, SAFB, AGPAT3, KCTD10,
LEF1, PKLR, PRDX5, TDRD3, PRPF38A, MTRR, CCDC12, TRMO, C16orf54, SNTB2, SSU72, SNUPN, MRPS16, SLC5A11, TMEM253, DHPS, SIK3, PARVB, RDM1, ARL8A, DHFR, C12orf43, ZNF652, NDRG2, BAG5,
MTHFR, SNX9, ATE1, HCK, MARCKSL1, EZH2, PYCARD, PLA2G1B, RNF44, DUS3L, WNK1, VIM, RNF114, DENND2C, CUTA, MPC1, FAM120A, CDC34, HCFC1, POLR2E, MRPL43, HSD17B12, MARVELD1, ANKS3, SLC30A2,
COMMD8, CD320, SRP72, ATP6V1F, TESMIN, OTUD4, VWA8, DOHH, LRRC9, NCBP2, NR4A1, GPATCH1, TUBB4B, SELENOF, PPP1R37, CENPA, KIDINS220, POLR3C, BICRA, SLC38A2, EMD, CCT5, HSPA4, ARMCX5, MUM1,
KDM4A, NSFL1C, NEK3, AIRIM, FANCD2OS, RNF111, TMED8, TNPO3, UQCC1, SH3GL1, CLK4, CAND2, ADPRM, NABP2, CADM2, UNG, KAT5, PCNP, RBM6, SLC7A7, FDX2, GRSF1, ENAH, AHI1, TUT4,
ATAD2B, AKAP13, AGO2, PAFAH1B1, TSC2, WWC2, TOB1, ZMIZ2, IARS1, AP2B1, RNF220, ASCC2, EMC9, ZNF639, PLEKHM3, RUVBL1, BACC1, AMZ2, KDM3B, ORMDL1, PPIL3, NAXD, PPP2R3C, FEM1B, PPP1R14A,
DEGS1, SMAGP, AP1G1, STX5, GMEB1, MLST8, PPP1R10, BCL6B, TRIM23, FAM110B, GPATCH3, SPATA6, YTHDF3, ZZEF1, USP15, RNFT2, MON1B, GLUL, RHOBTB2, PBX2, SLC35E1, SLC1A4, HIVEP1, ATP5MJ, GLYCTK,
RAB22A, RSL1D1, SLC25A40, TMEM222, ZNF638, ZNF524, RASGEF1A, TLE1, NDUFS2, SIX4, ACOT9, LAMTOR1, FRMD5, UBXN6, BRWD3, CNOT11, JOSD1, FBXL12, RIN2, PLA2G10, IL17RD, BRPF1, EDC3, GYPA, SLC25A28,
PEX14, MIR335, TXN, STAM2, NFKBIL1, BNIP3L, SP3, UBAP1, USP8, KCNT2, STK17B, MARCHF6, TMOD3, ENO3, ARPP19, TDH, FCHSD2, SURF1, LAMB2, GPBP1, THNSL1, LIN52, GTF2E2, PFKP, PPM1M,
ATP6V0D1, LAGE3, PIN4, ERCC6L2, COMMD2, SKP2, WDR47, WDR55, PPFIBP1, MAP3K6, FASTKD5, RHOBTB3, EIF4G1, ALDH9A1, STT3B, TMEM120B, ETV1, ERC1, SOX15, WWP2, SNX14, GMPPA, ARHGAP1, MTOR, CENPC,
LRRC57, DDX23, MIR17, CAPRIN2, DNAH2, DALRD3, FDFT1, GRAMD1A, RNASEH2C, CASP8AP2, ZNF276, NCSTN, KATNAL2, RMND5A, PDCD6, TPT1, CHIC2, ATL2, NAA38, AOC3, RLIM, PRPF38B, CCDC60, SYT9, STARD6,
TBL1X, SNRPA, TNFRSF25, SH3RF1, NPRL2, DENND4A, USP32, SPOPL, DDIAS, UQCR10, HMGB1, NELFCD, EYA3, LENG1, VPS4B, FBXO22, ARMC5, ZGPAT, TRIP13, CSTF1, YY2, SLC44A2, RAB28, ALKBH7, SKIC3,
GLUD1, LSR, CAPRIN1, CERS2, CD38, TP53BP1, ZBTB37, LYSMD3, MAP7, SNRPD2, ANKRD2, AGAP3, TRIM28, PIDD1, FABP3, KIF14, TMEM216, SOWAHC, TMEM60, WASF2, SLC10A7, MFGE8, PGD, SLC1A3, URM1,
IARS2, PRKDC, NYAP1, TPST1, ARAP3, PDK1, NUP54, IFITM3, PEBP1, ARL16, SASH1, DVL1, LDB1, NKAP, THTPA, BRWD1, GLTP, KLHDC10, EFTUD2, OCEL1, CRKL, H2AC8, TIMM29, PTGES3, PRPF40B,
BZW2, HNRNPC, SPPL3, H1-5, SUN1, RNF139, SNAPC3, CPSF6, RNF11, ZNF689, GJA1, SH3BGRL3, NUFIP1, MTSS1, PPIA, NFS1, IQGAP3, IMPACT, MTCH2, ST13, USP34, AKTIP, MACROD1, RAB3IP, MAK16,
KPNA1, EIF3M, ALDH6A1, ZNF250, ZDHHC2, TMSB4X, RPL36A, COMMD7, TMEM177, ASS1, KLF2, BAZ2B, TPRG1L, RPL39, RASGRP2, ETNK1, POLDIP3, H1-1, PPIC, ANKRD49, WASHC3, ZZZ3, NUCB2, DAZL, SLC19A3,
ZC3H11A, UFSP1, SRSF11, BTG2, ASB7, ECI1, BUB1, PTGES2, PATJ, THRAP3, SHROOM2, ATP8B2, DMTF1, SRSF6, TAF5, FBXL18, NQO1, MCF2L, XTBD1, AGPAT2, ACTR2, KANK2, CDS2, MTUS1, ELP2,
OXNAD1, UBE4B, MCM8, LIPH, USP9X, NOB1, INSIG1, SHLD2, ZFHX3, JMJD4, IWS1, SNORD43, SLC17A5, SKP1, HMG20B, INCA1, DNAJA2, POU2F1, SMIM19, STRAP, AHCYL2, LOC102288414, KLHDC9, TRAPPC6B, TMEM87A,
APIP, CIMIP6, MRFAP1, NAA50, TRIM11, IDH3B, RNF138, ZKSCAN5, PYM1, GPHN, AP2A1, G0S2, APEX2, ORC3, CDC25A, KIAA1328, APEX1, RIPOR1, ACAD10, RPS27, CNOT12, BHLHE40, TEX2, ZFAND1, RPS27L,
IRF2BP1, GSR, MIER3, EIF1AD, RELT, PDIK1L, CEP57, NAA80, SUPT4H1, ZNF335, ZWILCH, CLN6, PCNX3, ABHD1, NDUFB4, TEAD3, PRPF8, LRRC25, SHISA5, WDR1, VCP, ZFP36L1, DNAJA3, ALS2, DDX59,
RPN2, BRI3BP, TRMT1L, GET4, CABIN1, LDLRAD4, LPAR6, ZNF446, SPAG1, WDR89, ARAF, KNTC1, CCAR1, CDH1, SIK1, PRAMEF12, CDKL2, ELAVL1, PAXBP1, MACROH2A2, CDC6, CAMK1D, HJURP, RBM17, MAST3,
SRPRB, TEX14, SMYD3, WDHD1, SDHAF3, PPFIA3, CPT1A, MMUT, IZUMO2, IRAK1, MON2, VAMP3, OXCT1, KHNYN, CNOT3, WWP1, DNAJA1, POFUT4, ZBTB12, EIF6, SNX17, NEIL2, GFUS, DOCK9, CHEK1,
GPR75, AARSD1, HAUS1, PRKAB1, ATP5F1A, METTL21A, LMAN1, MRPL3, MIRLET7I, EIF2B4, SMPD4, MIR195, UBL7, RPL41, TNPO2, HEY1, SLC6A7, CDK6, OR2H2, RARS1, CPSF2, AKAP1, PHLDA1, CDC42EP5, RNF38,
PIGP, POP1, NPM3, WDR45, NOC3L, LMTK2, RABGAP1, MIR106B, HCFC1R1, CORO1B, RBM8A, PINLYP, SOD2, LEPROT, FZR1, SPPL2A, MIDEAS, BBS12, DHDH, ACCSL, RHBDD2, UQCRFS1, KDELR1, NKRF, ARL5A,
MANBAL, CENPB, ANXA4, PLS3, SPRY4, TBCCD1, GABPA, DEMA1, UPF1, IGFALS, ACSL5, ORC1, SSR2, TDP2, MTX2, CCNT1, TTC14, GABARAPL1, TMED9, MRM3, BRD2, TVP23B, SF3A1, RNF145, SPA17,
MEGF8, PKD2, NOL8, PAIP2, ATG16L1, JTB, DCUN1D2, ZNFX1, ASPM, STC2, EIF1B, PRKAB2, LINS1, COQ7, SMURF2, ARNT, JMY, MRPS12, RPL34, KDM8, PFKFB1, MAP2K7, MDN1, POP4, PEX1,
HLTF, LAPTM4B, YRDC, RAD21, CACNB1, CSPG4, MOG, CHD2, FLNC, AMACR, MRPS28, PGF, CSTF2T, PTPN13, TFDP2, SSNA1, SDHC, PDCD10, APPBP2, IFITM2, ELOA, TSR2, FOXJ3, CFLAR, MIR301B,
ATP5MC1, FANCC, ZYX, SMARCD1, ZBP1, ART5, KIAA1191, CHD7, ZBED6, ABHD12, QDPR, MECR, ZC3H10, CLOCK, HRCT1, ECD, OSBPL2, TAF6, SREK1IP1, SLC2A7, TUBA1C, ZNF761, SLC43A2, RGL2, ABCB8,
GABPB2, SPTBN2, NCOA7, FADD, EBP, SLC20A1, PLEKHJ1, ANKRD27, PERP, FOXO1, MLH3, DCXR, AKIRIN2, MAPKAPK5, BAZ1A, CIAPIN1, LPIN1, VWA3A, RNASEH2B, ARHGEF17, TLR4, MARK2, NCLN, RPL7L1, ERF,
EML2, FRYL, TXLNG, LTBP4, RBM4, LST1, KRTAP5-5, MICU3, MIB1, SLC30A5, FNIP1, PEG3, FTH1, ZNF750, GTPBP1, CDK16, PCBP4, DMRT1, TNKS, MRPL52, TRIM26, CHMP3, MTRF1, SHOC2, STUB1,
BCLAF1, RAB1B, FYRD1, NCK2, TRPC2, MACO1, PCSK7, HIPK1, QSER1, ITGAV, NOX4, PIK3R2, ARHGEF9, COQ10B, SPP1, TUBD1, GIPC1, NOCT, VRTN, PLCG1, CFL2, ZNF106, KIF26A, PSKH1, ADAMTS6,
PARS2, RHOD, ANKS1A, URI1, RIOK1, TMEM131, PPP3CB, CWF19L1, BLM, RCBTB1, RPL39L, PINX1, ZC3H7A, RPS20, MOK, SESN1, ATP6V0C, ZFYVE26, GGPS1, KNL1, CERS5, BTD, SNORD12, PSIP1, PSMG1,
EEF1A1, STRN4, UTP4, PSRC1, SNRNP200, PCSK1N, UNC119, CREB3, TYW3, IGBP1
